ALPK3
Homo sapiens, miEAA, miRTarBase mature

microRNAs (20):
hsa-miR-6864-5p hsa-miR-7515 hsa-miR-8485 hsa-miR-548c-3p hsa-miR-3942-3p hsa-miR-96-3p hsa-miR-551b-5p hsa-miR-4725-3p hsa-miR-625-5p hsa-miR-4716-3p hsa-miR-4480 hsa-miR-205-3p hsa-miR-3179 hsa-miR-26b-5p hsa-miR-4271 hsa-miR-6077 hsa-miR-577 hsa-miR-6794-5p hsa-miR-509-3p hsa-miR-6780b-5p
